Phenotype: enhanced humoral immune response
Species: Mus musculus
Database: Mouse Genome Informatics, Mammalian Phenotype annotations of single-gene genotypes
Description: enhanced response of the immune system that mediates secreted antibodies produced in B cells
Identifier: MP:0020155
Synonyms: enhanced humoural immune response; high humoral immune response; high humoural immune response
Parent terms: is a abnormal humoral immune response

Genes whose perturbation gives this phenotype (11):
- Cd8b1 (CD8 subunit beta 1): Cd8b1<M1Btlr>/Cd8b1<M1Btlr>
- Dok3 (docking protein 3): Dok3<tm1Kplm>/Dok3<tm1Kplm> PMID:17363732
- Ifit2 (interferon-induced protein with tetratricopeptide repeats 2): Ifit2<tm1.1Ebsb>/Ifit2<tm1.1Ebsb> PMID:26263558
- Ighg1 (immunoglobulin heavy constant gamma 1 (G1m marker)): Ighg1<em1Wliu>/Ighg1<em1Wliu> PMID:30287618
- Ikzf1 (IKAROS family zinc finger 1): Ikzf1<m1Btlr>/Ikzf1<m1Btlr>
- Lgals2 (lectin, galactose-binding, soluble 2): Lgals2<tm1.1Cfg>/Lgals2<tm1.1Cfg> PMID:23118208
- Lgals9 (lectin, galactose binding, soluble 9): Lgals9<tm1.1Cfg>/Lgals9<tm1.1Cfg> PMID:23118208
- Mgat5b (mannoside acetylglucosaminyltransferase 5, isoenzyme B): Mgat5b<tm1.1Cfg>/Mgat5b<tm1.1Cfg> PMID:23118208
- Niban3 (niban apoptosis regulator 3): Niban3<tm1Jyw>/Niban3<tm1Jyw> PMID:31412363
- Prkcd (protein kinase C, delta): Prkcd<m2Btlr>/Prkcd<m2Btlr>
- Prkdc (protein kinase, DNA activated, catalytic polypeptide): Prkdc<M11Btlr>/Prkdc<M11Btlr>; Prkdc<M11Btlr>/Prkdc<+>
